ATR (ATR checkpoint kinase)
Homo sapiens, KEA3, The Kinase Library library

Content: substrates predicted from peptide-array kinase motifs

Predicted substrates (784):
AAK1, ABI1, ABI2, ACD, ACIN1, AEBP2, AFDN, AHCTF1, AHDC1, AIRE, AKAP12, AKAP13, ALKBH5, ALYREF, AMOT, AMPH, ANKRD52, ANXA4, APBA1, APBA2, APBB1, APC, APLF, APOBR, AR,
ARFGAP3, ARFGEF2, ARHGAP15, ARHGAP17, ARHGAP18, ARHGAP21, ARHGAP23, ARHGAP25, ARHGAP35, ARHGAP4, ARHGAP6, ARHGEF12, ARHGEF18, ARHGEF2, ARHGEF26, ARHGEF35, ARHGEF5, ARIH2, ASPM, ASXL2, ATAD2, ATF2, ATG16L1, ATG9B, ATIC,
ATP5F1B, ATP6V1C1, ATP6V1G1, ATP6V1G2, AVEN, BAG3, BAIAP2, BAZ1B, BCAR3, BCL7A, BCLAF1, BCR, BEGAIN, BICRA, BIN2, BLTP3A, BMP2K, BMP8A, BMP8B, BNIP3, BOP1, BRCA1, BRCA2, BRD2, BRD4,
BTF3, BTK, BUB1, CACNB2, CAMLG, CAMSAP1, CAMSAP2, CAMSAP3, CASC3, CASKIN2, CASZ1, CAVIN2, CC2D1B, CCAR2, CCDC124, CCDC82, CCDC86, CCDC9, CCNE2, CD22, CD300A, CDC42BPA, CDC5L, CDC73, CDK6,
CDK9, CENPF, CENPV, CEP131, CEP162, CEP170, CEP250, CEP72, CFTR, CGNL1, CHD3, CHEK2, CHGB, CHUK, CIZ1, CNN1, CNNM3, CNOT12, CNOT2, COBL, COBLL1, COP1, COPRS, COPS6, CPS1,
CPSF1, CREBBP, CROCC, CRTC1, CRTC3, CRY1, CRYBG1, CSF2RB, CSNK1D, CSNK1E, CSNK1G1, CSTF2T, CTDSPL2, CTNND2, CTTN, CTU2, CUX1, CWF19L2, CYB561, CYFIP1, DAAM2, DAB2, DAGLA, DAXX, DBN1,
DCBLD1, DCDC2, DCK, DCP1A, DCP2, DDI2, DDX54, DEF6, DENND1C, DENND2A, DHPS, DHX16, DHX9, DIAPH3, DISP2, DNA2, DNAJC30, DNM1L, DOCK1, DOCK2, DOCK5, DOCK9, DOK7, DOT1L, DPYSL5,
DRD1, DRD3, DTL, DTX1, DTX3L, DUS3L, E2F7, EDC4, EEF1D, EHBP1L1, EHMT2, EIF4EBP1, EIF4ENIF1, EIF4G1, ELF1, ELL, ELOA, EML4, ENAH, EP300, EP400, EPB41, EPB41L2, EPB41L5, EPN2,
EPRS1, EPS8, EPS8L2, ERBB2, ESCO2, ESD, ETHE1, EXOC8, EZH2, F5, FAAP100, FAM120C, FAM234A, FAM234B, FAM91A1, FANCD2, FANCE, FASN, FAT1, FBLIM1, FBXO46, FBXW9, FCMR, FGF23, FGFRL1,
FH, FKBP15, FLNA, FLNB, FLYWCH2, FMNL3, FNBP4, FNIP1, FOXK1, FOXN2, FOXO3, FOXP3, FRAT1, FRK, FRMD4B, FUNDC2, FUS, FYB1, GABRB1, GABRB3, GAGE12B, GAGE12C, GAGE12D, GAGE12E, GAGE12H,
GAGE2A, GAGE2B, GAGE2C, GAGE2D, GAGE5, GAGE6, GAGE8, GCG, GEMIN6, GGA3, GIT1, GLCCI1, GLI3, GLI4, GMIP, GOLGA3, GOLGA5, GOLGA8H, GOLGA8J, GOLGA8K, GOLGA8M, GOLGA8T, GPATCH8, GPRC5A, GPS1,
GRIN2A, GSTP1, GTF2F2, GTF2I, GTF3C2, GTPBP4, HAUS6, HCFC1, HECTD1, HERC1, HEXIM2, HHATL, HID1, HIP1, HIP1R, HIVEP3, HMGA1, HNF1A, HNRNPA1, HNRNPA1L2, HNRNPF, HNRNPH1, HNRNPH2, HNRNPLL, HP1BP3,
HPS5, HSP90B1, HTATSF1, ICE1, IGFBP6, IGHMBP2, IKBKG, IL17RA, IL6ST, IMMT, INPP5E, INTS12, IRAG1, IRF8, ITCH, ITGB4, ITPRID2, JMJD1C, KANK1, KARS1, KAT6A, KAT7, KCNN3, KDM4D, KHDRBS1,
KHSRP, KIAA1210, KIAA1217, KIAA1671, KIDINS220, KIF20A, KIF23, KIF5B, KIR3DL1, KLC4, KMT2E, KRTCAP3, LAD1, LARP1, LASP1, LBHD1, LBR, LCOR, LDLR, LDLRAP1, LIG1, LIMCH1, LIMD1, LIPE, LMF2,
LMO7, LRCH2, LRCH3, LRCH4, LRRC41, LRRC45, LSR, LTO1, LUC7L3, LYST, MACF1, MAD1L1, MAGED2, MAGI1, MAML1, MAML3, MAP1S, MAP3K3, MAP4, MAP7D1, MAPKAP1, MARCHF7, MARCKSL1, MAST2, MBD1,
MBLAC1, MBOAT7, MCC, MCM10, MCM2, MCM8, MDC1, METTL16, METTL18, MEX3C, MIA3, MIB1, MICAL3, MICALL1, MIDEAS, MINDY4, MINK1, MKI67, MKNK1, MKNK2, MLLT1, MOB3C, MPDZ, MPP7, MRE11,
MTFR1, MTMR7, MUC5AC, MYLK, MYLK2, MYO1E, MYO9A, MYO9B, MYOF, N4BP1, N4BP2, NASP, NAV2, NBEAL1, NBEAL2, NBN, NCAPH2, NCF1, NCOA6, NCOR1, NDC80, NDRG2, NEO1, NEU3, NFAT5,
NFRKB, NHSL1, NIFK, NIN, NIPBL, NKD2, NKX3-1, NOB1, NOL4L, NOL8, NOP2, NOP53, NOP56, NOSIP, NOTCH2, NR1I2, NRBF2, NSMCE3, NSMCE4A, NUCB1, NUDCD3, NUMA1, NUMBL, NUP107, NUP93,
NUP98, NUSAP1, OBSCN, OGFR, OSBPL10, OSBPL11, OSBPL2, P3H1, PABIR1, PABPN1, PALM, PALM3, PARN, PBRM1, PBX2, PCM1, PCNT, PCSK9, PDE11A, PDE3A, PDE4D, PDLIM5, PEAK1, PEX1, PEX19,
PFN1, PHACTR2, PHACTR4, PHB1, PHF14, PHF2, PHF8, PIGX, PIP5K1C, PITPNM3, PKP4, PLCB3, PLCD3, PLCG1, PLEC, PLEKHA3, PLEKHA6, PLEKHH2, PLEKHM1, PLEKHM2, PLIN5, PLPP7, PLXNC1, PML, PNKD,
PNKP, POLE4, POLR1C, POU2F1, POU5F1, PPFIBP1, PPHLN1, PPL, PPM1D, PPM1G, PPP1CA, PPP1CB, PPP1CC, PPP1R13L, PPP2R5A, PPP2R5D, PPP6R1, PRAG1, PRAM1, PRDM15, PRDM2, PRKCZ, PRKD1, PRKDC, PRMT5,
PRP4K, PRPF38B, PRPF8, PRRC2A, PRRC2B, PRRC2C, PSD4, PSMD2, PSPC1, PTGIR, PTPN7, PXN, QPRT, R3HDM1, RAB44, RAD17, RAF1, RAI14, RANBP9, RAPGEF6, RARG, RASAL3, RASGRP1, RASGRP3, RASSF6,
RBBP8, RBM17, RBM34, RBM6, RBSN, RCSD1, RECQL4, RECQL5, REPS2, RGS12, RHBDF2, RHOB, RIF1, RIMS1, RIMS2, RIMS3, RIPK2, RIPOR1, RIPOR3, RND3, RNF111, RNF181, RNF20, RNF213, RNF214,
RNF216, RNF6, ROBO4, RORA, RPA2, RPP25, RPS28, RPSA, RRBP1, RREB1, RRP12, RRP8, RSBN1, RUNDC1, RYR2, SACK1E, SACK1H, SART1, SASH1, SCAF11, SCLT1, SEC24C, SEC63, SELENBP1, SEPTIN9,
SETD1B, SETD5, SF3B1, SF3B2, SH3KBP1, SH3PXD2A, SHANK3, SHROOM1, SIAH1, SIN3A, SIPA1, SIPA1L1, SIT1, SKAP2, SLC25A10, SLC39A6, SLC4A2, SLC7A7, SLF2, SLK, SLTM, SLX4, SMARCA2, SMARCB1, SMARCC1,
SMARCC2, SMC3, SMG1, SMURF2, SMYD1, SNAI1, SNAPC3, SNUPN, SNX1, SNX2, SOX17, SP100, SPAG9, SPATS2, SPEG, SPEN, SPRY2, SQSTM1, SRC, SRCAP, SRRM2, SSH3, SSRP1, SSX2IP, STAT3,
STK10, STMN2, STUB1, SUN2, SUPT5H, SYN1, SYNJ1, SYNM, SZRD1, SZT2, TACC3, TAF9, TAGAP, TAGLN, TAGLN2, TALDO1, TANC2, TARDBP, TBC1D4, TBL1XR1, TCAP, TCF20, TDP1, TDRD3, TENT4B,
TESPA1, TET2, TFAM, THRAP3, TIMM44, TJP1, TLN1, TMEM100, TMEM163, TMEM164, TMEM201, TNC, TNIK, TNS1, TNS3, TNS4, TOE1, TOPBP1, TOPORS, TP53, TP53BP1, TPRN, TRIM24, TRIOBP, TRIP6,
TRIT1, TRPM7, TSC1, TSC2, TSEN54, TTN, TTYH3, TUBB, TUBB2A, TUBB2B, TUBB4A, TUBB4B, TUBB6, TUBB8, TUBB8B, TXLNA, UBASH3B, UBE2C, UBE2T, UBE4B, UBIAD1, UBQLN1, UBR3, UBR5, UBXN1,
UBXN6, UIMC1, UNK, UPF3A, USP1, USP10, USP32, USP34, USP40, USP6NL, USPL1, UTP14A, UTP25, UTP3, UVRAG, VASP, VCP, VHL, VILL, VPS11, VPS26A, VPS26B, VPS35, VPS35L, WAC,
WDHD1, WDR26, WNK1, XAF1, XIRP2, XRCC5, XRN2, YAF2, YBX3, YJU2B, YLPM1, YWHAZ, ZBTB21, ZBTB35, ZBTB44, ZC3H11A, ZC3H11B, ZC3H13, ZC3H14, ZC3H18, ZC3HAV1, ZEB1, ZHX3, ZMYM4, ZNF106,
ZNF148, ZNF263, ZNF318, ZNF397, ZNF420, ZNF592, ZNF593, ZNF609, ZSWIM8
